Compounds and their targets, Probes & Drugs
Organism: Homo sapiens
Each line gives the genes, then the name.

NAMPT (biochemical pActivity 5.24) -> NAT
NAMPT (biochemical pActivity 5.85) -> WAY-297025
NAMPT (biochemical pActivity 5.98; cellular pActivity 6.43) -> SBI-797812
NAMPT (biochemical pActivity 6.01; cellular pActivity 6.01) -> PD216187
NAMPT (biochemical pActivity 6.02) -> PD242696
NAMPT (biochemical pActivity 6.23) -> Nampt activator-3
NAMPT (biochemical pActivity 6.51; cellular pActivity 7.56) -> PD216167
NAMPT (biochemical pActivity 6.62) -> PD229267
NAMPT (biochemical pActivity 6.64; cellular pActivity 6.64) -> PD216165
NAMPT (biochemical pActivity 6.72; cellular pActivity 6.72) -> PD216181
NAMPT (biochemical pActivity 6.72; cellular pActivity 7.19) -> PD216177
NAMPT (biochemical pActivity 6.72; cellular pActivity 7.77) -> PD216163
NAMPT (biochemical pActivity 6.82; cellular pActivity 6.82) -> PD216161
NAMPT (biochemical pActivity 6.82; cellular pActivity 6.82) -> PD216171
NAMPT (biochemical pActivity 6.89; cellular pActivity 6.96) -> PD216173
NAMPT (biochemical pActivity 6.89; cellular pActivity 7.3) -> PD216175
NAMPT (biochemical pActivity 6.8; cellular pActivity 6.8) -> PD216169
NAMPT (biochemical pActivity 6.92; cellular pActivity 6.92) -> PD216157
NAMPT (biochemical pActivity 6.92; cellular pActivity 6.92) -> PD216179
NAMPT (biochemical pActivity 7.02) -> daporinad
NAMPT (biochemical pActivity 7.03; cellular pActivity 7.03) -> PD216183
NAMPT (biochemical pActivity 7.08; cellular pActivity 7.08) -> PD216185
NAMPT (biochemical pActivity 7.0; cellular pActivity 7.0) -> PD216159
NAMPT (biochemical pActivity 7.12; cellular pActivity 6.78) -> PD088621
NAMPT (biochemical pActivity 7.28); CYP2C9 (biochemical pActivity 6.22) -> PD084439
NAMPT (biochemical pActivity 7.35) -> PD081013
NAMPT (biochemical pActivity 7.38; cellular pActivity 8.08) -> NAMPT PROTAC B4
NAMPT (biochemical pActivity 7.39) -> OT-82
NAMPT (biochemical pActivity 7.44) -> PD081935
NAMPT (biochemical pActivity 7.57) -> PD081241
NAMPT (biochemical pActivity 7.64) -> Nampt activator-2
NAMPT (biochemical pActivity 7.71) -> A-1293201
NAMPT (biochemical pActivity 7.82) -> LB-60-OF61
NAMPT (biochemical pActivity 7.82); CYP2C9 (biochemical pActivity 6.7) -> PD080921
NAMPT (biochemical pActivity 7.84); CYP2C9 (biochemical pActivity 6.52) -> PD082526
NAMPT (biochemical pActivity 7.96); CYP2C9 (biochemical pActivity 5.98) -> PD082767
NAMPT (biochemical pActivity 7.96); CYP2C9 (biochemical pActivity 6.03) -> PD081227
NAMPT (biochemical pActivity 7.96); CYP2C9 (biochemical pActivity 6.57) -> PD081907
NAMPT (biochemical pActivity 8.1) -> PD081458
NAMPT (biochemical pActivity 8.1) -> PD084378
